Organism: Mus musculus
Source: miEAA, GO Annotations indirect mature

microRNAs (3):
mmu-miR-106b-5p mmu-miR-17-5p mmu-miR-20a-5p

microRNA set: positive regulation of cell proliferation involved in outflow tract morphogenesis (GO:1901964)
